Organism: Homo sapiens
Source: Harmonizome dataset InterPro Predicted Protein Domain Annotations
Set type: protein domain
Association: protein-protein domain associations by sequence similarity to domain signatures
Measurement: association by computational motif search

Genes (29):
- CDH22 (cadherin 22)
- DSG1 (desmoglein 1)
- CDH8 (cadherin 8)
- DSG2 (desmoglein 2)
- CDH12 (cadherin 12)
- CDH3 (cadherin 3)
- CDH4 (cadherin 4)
- DSC1 (desmocollin 1)
- DSG4 (desmoglein 4)
- CDH9 (cadherin 9)
- CDH7 (cadherin 7)
- CDH24 (cadherin 24)
- CDH5 (cadherin 5)
- TCF7L2 (transcription factor 7 like 2)
- CDH10 (cadherin 10)
- LEF1 (lymphoid enhancer binding factor 1)
- CDH15 (cadherin 15)
- TCF7 (transcription factor 7)
- DSG3 (desmoglein 3)
- CDH20 (cadherin 20)
- TCF7L1 (transcription factor 7 like 1)
- DSC3 (desmocollin 3)
- CDH18 (cadherin 18)
- CDH1 (cadherin 1)
- CDH6 (cadherin 6)
- CDH19 (cadherin 19)
- DSC2 (desmocollin 2)
- CDH2 (cadherin 2)
- CDH11 (cadherin 11)

Set: Catenin binding domain
Link: https://www.ebi.ac.uk/interpro/entry/IPR027397
